Organism: Homo sapiens
Source: miEAA, GO Annotations indirect mature

microRNAs (52):
hsa-miR-3529-5p, hsa-miR-4480, hsa-miR-6795-3p, hsa-miR-6831-5p, hsa-miR-181c-5p, hsa-miR-4643, hsa-miR-939-3p, hsa-miR-6888-3p, hsa-let-7f-5p, hsa-miR-3927-3p, hsa-miR-8083, hsa-miR-204-3p, hsa-miR-4789-3p, hsa-miR-101-3p, hsa-miR-199a-5p, hsa-miR-3153, hsa-miR-140-5p, hsa-miR-490-3p, hsa-miR-1283, hsa-miR-3156-5p, hsa-miR-27b-3p, hsa-miR-142-3p, hsa-miR-204-5p, hsa-miR-128-3p, hsa-miR-130a-3p,
hsa-miR-6742-3p, hsa-miR-6826-3p, hsa-let-7d-5p, hsa-miR-6852-5p, hsa-miR-4646-5p, hsa-miR-181a-5p, hsa-miR-135b-5p, hsa-miR-1343-3p, hsa-miR-214-3p, hsa-miR-27a-3p, hsa-miR-3681-3p, hsa-miR-202-5p, hsa-miR-6783-3p, hsa-miR-4668-5p, hsa-miR-6733-5p, hsa-miR-376c-3p, hsa-miR-98-5p, hsa-miR-466, hsa-let-7g-5p, hsa-miR-216a-3p, hsa-miR-8063, hsa-miR-6887-3p, hsa-let-7c-5p, hsa-miR-20a-5p, hsa-miR-6739-5p,
hsa-miR-379-5p, hsa-let-7b-5p

microRNA set: epicardium morphogenesis (GO:1905223)
